Organism: Homo sapiens
Source: Enrichr library Virus-Host PPI P-HIPSTer 2020
Set type: human proteins that interact, or are predicted to interact, with a virus or viral protein
Resource: http://phipster.org/

Genes (36):
APP, ATM, BRCA1, CD8A, CDK2, CSNK2A1, ELAVL1, EZR, FN1, GRB2, MDM2, MSN, NPM1, RAD23B, SFN, SQSTM1, SRC, STAT1, STAT3, SUMO1, SUMO2, TAP2, TARS1, TERF1, TERF2,
TK1, UBC, UBD, VCAM1, VCP, YWHAB, YWHAE, YWHAG, YWHAH, YWHAQ, YWHAZ

Gene set: Human papillomavirus 5 replication protein (gene: E1)
